Gene set: regulation of cardiac muscle cell differentiation (GO:2000725)
Species: Danio rerio
Database: FishEnrichr library GO Biological Process GeneRIF Predicted zscore
Set type: genes predicted for the term from their co-expression with genes already linked to it

Genes (72):
spry4, rac1a, eng, nolc1, mical2a, akt2, gpc4, tnnt2a, snai1a, jam3b, zeb1b, msna, dusp6, rnf207b, yap1, prdm5, notch1b, nppa, elavl1a, myh10, mef2ca, cdh5, kdr, fbl, amotl2a,
ybx1, hcfc1a, dvl2, mcamb, kcnh6a, macf1a, slc43a1a, etv4, mustn1b, dtnba, hdac1, smo, rock2a, gata5, tgfb2, smarca4a, fermt2, heg1, nppb, tcf3a, bmp10, inppl1a, ctnna1, lrrc39, ldb3a,
popdc2, ephb4a, pard6gb, trpv4, ppp2r3a, gata6, tpm4a, tbx20, fgf3, slc16a1b, ror2, myo18ab, hspb7, vclb, cdh2, ltbp3, itga5, il6st, lamb1a, tgfb3, vangl2, actn2b
